Organism: Bos taurus
Source: Gene Ontology annotations
Aspect: molecular function
Evidence codes: IBA biological aspect of ancestor; IEA electronic annotation; ISS sequence or structural similarity

Genes annotated directly (4):
- TIPARP (TCDD inducible poly(ADP-ribose) polymerase): enables, IBA; IEA
- PARP1 (poly(ADP-ribose) polymerase 1): enables, ISS
- PARP11 (poly(ADP-ribose) polymerase family member 11): enables, IBA; IEA
- PARP12 (poly(ADP-ribose) polymerase family member 12): enables, IBA; IEA

Genes annotated directly: enables, IEA (6):
- TNKS2 (tankyrase 2)
- PARP2 (poly(ADP-ribose) polymerase 2)
- PARP16 (poly(ADP-ribose) polymerase family member 16)
- PARP10 (poly(ADP-ribose) polymerase family member 10)
- PARP14 (poly(ADP-ribose) polymerase family member 14)
- SIRT6 (sirtuin 6)

Further genes annotated to more specific terms (11):
A0A3Q1MZC4, ART1, ART3, E1BAP6, E1BI74, LOC112441637, LOC618664, PARP6, PARP9, SIRT4, SMCO3

GO term: NAD+-protein mono-ADP-ribosyltransferase activity
Catalysis of the reaction: amino acyl-[protein] + NAD+ = H+ + (ADP-D-ribosyl)-amino acyl-[protein] + nicotinamide.
Identifier: GO:1990404
Synonyms: protein ADP-ribosylase activity; protein mono-ADP-ribosyltransferase activity
Parent terms: is a pentosyltransferase activity; is a catalytic activity, acting on a protein
Child terms with annotated genes: NAD+-protein-arginine ADP-ribosyltransferase activity (8); NAD+-protein-C-terminal glycine ADP-ribosyltransferase activity (1); NAD+-protein-cysteine ADP-ribosyltransferase activity (3); NAD+-protein-lysine ADP-ribosyltransferase activity (1); NAD+-protein-serine ADP-ribosyltransferase activity (2); NAD+-protein-aspartate ADP-ribosyltransferase activity (4); NAD+-protein-glutamate ADP-ribosyltransferase activity (4); NAD+-protein-tyrosine ADP-ribosyltransferase activity (1); NAD+-protein-histidine ADP-ribosyltransferase activity (1)
